Organism: Mus musculus
Source: miEAA, miRWalk Pathways mature

microRNAs (14):
mmu-miR-124-3p, mmu-miR-7b-5p, mmu-miR-758-3p, mmu-miR-324-3p, mmu-miR-30e-5p, mmu-miR-9-5p, mmu-miR-34b-5p, mmu-let-7b-5p, mmu-miR-181a-5p, mmu-miR-19b-3p, mmu-miR-340-5p, mmu-miR-362-5p, mmu-miR-149-5p, mmu-miR-301b-3p

microRNA set: mmu00650 Butanoate metabolism
